Disease: Reis-Bucklers corneal dystrophy
Species: Homo sapiens
Database: Alliance of Genome Resources disease annotations
Description: An epithelial-stromal TGFBI dystrophy that is characterized by recurrent erosions and irregular geographic opacification located in the cornea, proteinaceous deposits in the anterior stroma and subepithelium, and progressive early vision loss, and has material basis in heterozygous mutation of transforming growth factor beta-induced gene located in chromosome 5q31.1, which encodes keratoepithelin. Abnormalities lead to increased protein deposition and disruption especially of Bowman's membrane of the cornea.
Identifier: DOID:0060453
Synonyms: anterior limiting membrane dystrophy type I; CDB1; CDRB; corneal dystrophy of Bowman layer, type 1; corneal dystrophy of Bowman layer, type I; corneal dystrophy, Reis-Bucklers type
Parent terms: is a epithelial-stromal TGFBI dystrophy
Evidence codes: IAGP association of genotype and phenotype

Associated genes (1):
- TGFBI (transforming growth factor beta induced): implicated, IAGP
